# anion binding

Organism: Sus scrofa
Source: Gene Ontology annotations
Aspect: molecular function
Further genes annotated only to more specific terms: 2123
Evidence codes: IEA electronic annotation

Binding to an anion, a charged atom or group of atoms with a net negative charge.

Genes annotated directly (2):
- ADAP1 (ArfGAP with dual PH domains 1): enables, IEA
- PLCD1 (phospholipase C delta 1): enables, IEA

Identifier: GO:0043168
Parent terms: is a ion binding
Child terms with annotated genes: inositol hexakisphosphate binding (4); phosphatidylserine binding (38); UTP binding (1); ATP binding (1222); GTP binding (326); phosphatidylinositol-3,4,5-trisphosphate binding (33); FMN binding (15); phosphatidylinositol-5-phosphate binding (11); AMP binding (7); GMP binding (1); GDP binding (34); pyridoxal phosphate binding (53); cAMP binding (14); cGMP binding (10); thiamine pyrophosphate binding (7); phosphopantetheine binding (1); chloride ion binding (6); carboxylic acid binding (132); dGTP binding (1); phosphatidylinositol binding (98); ethanol binding (1); cyclic-di-GMP binding (1); lysophosphatidic acid binding (6); phosphate ion binding (5); sulfate binding (3); alkanesulfonate binding (1); glutathione binding (5); ADP binding (24); inositol 1,3,4,5 tetrakisphosphate binding (1); suramin binding (1); 3'-phosphoadenosine 5'-phosphosulfate binding (2); flavin adenine dinucleotide binding (81); 2',3'-cyclic GMP-AMP binding (1); fructose-6-phosphate binding (4); phosphatidylinositol-4-phosphate binding (24); phosphatidic acid binding (17); NADP+ binding (2); NADPH binding (12); NAD+ binding (14); NADH binding (3); inositol 1,4,5 trisphosphate binding (11); bicarbonate binding (1); ADP-D-ribose binding (2); coenzyme A binding (3); acyl-CoA binding (17); phosphatidylglycerol binding (9); ceramide 1-phosphate binding (3); riboflavin binding (1); phosphatidylinositol bisphosphate binding (80); enterobactin binding (2); Ac-Asp-Glu binding (1)
